# Ovarian epithelial cancer

Organism: Homo sapiens
Source: miEAA, MNDR precursor

microRNAs (6):
- hsa-mir-372
- hsa-mir-192
- hsa-mir-193a
- hsa-mir-373
- hsa-let-7d
- hsa-mir-100
